Organism: Homo sapiens
Source: miEAA, NPInter mature

microRNAs (1):
hsa-miR-106a-3p

microRNA set: RP11-197N18.7
